Organism: Homo sapiens
Source: Rat Genome Database disease ontology annotations
Evidence codes: IAGP association of genotype and phenotype

Genes annotated directly (1):
- ANKS6 (ankyrin repeat and sterile alpha motif domain containing 6): IAGP from ClinVar; IAGP from OMIM; IAGP from ClinVar PMID:17576681; 3 more

Disease: nephronophthisis 16
A nephronophthisis that has material basis in homozygous mutation in the ANKS6 gene on chromosome 9q22.
Identifier: DOID:0111124
Synonyms: ANKS6-RELATED CONDITION; NPHP16
Parent terms: is a nephronophthisis
